Organism: Caenorhabditis elegans
Source: WormEnrichr library Coexpression Predicted GO Biological Process 2018
Set type: genes predicted for the term from their co-expression with genes already linked to it

Genes (182):
rga-4, xpf-1, snrp-200, plk-2, ubr-5, msh-6, mel-28, cpg-1, zyg-11, sep-1, ints-2, dna-2, uba-2, crml-1, arid-1, ufd-3, mep-1, rga-3, rin-1, hcp-3, chin-1, phkb-1, meg-4, lst-4, pold-1,
gfat-1, mre-11, pcf-11, rme-2, efl-2, lin-41, mtm-6, hcp-1, ehbp-1, zif-1, lex-1, cin-4, rict-1, icp-1, srgp-1, dcap-2, pgap-1, npp-7, mrp-4, gpd-4, ari-1.4, cyld-1, tim-1, puf-6, rod-1,
mdt-17, npp-9, mex-5, sup-17, Y57A10A.31, wago-4, rtel-1, met-2, pisy-1, mrp-7, egg-4, tbc-20, sel-5, smgl-2, klp-18, jmjd-2, mut-7, nos-1, K12D12.5, acly-2, htp-1, usip-1, snpc-1.2, hmg-12, rde-3,
pup-2, ima-2, lin-36, such-1, F26F2.7, npp-3, tat-3, oma-2, nmy-2, puf-5, ced-3, scc-2, ifet-1, gla-3, wrn-1, fcho-1, puf-3, csr-1, set-9, unc-26, snf-6, tsen-54, C01F1.6, gld-3, elli-1,
ebp-2, meg-1, cyp-31A2, sqv-2, ikke-1, hrde-1, dagl-2, samp-1, cpb-3, sun-1, sinh-1, age-1, ntl-2.2, scc-1, unc-40, cgh-1, rnp-8, taf-6.2, kca-1, apr-1, cpar-1, drp-1, tbc-2, sin-3, pole-1,
M04F3.5, let-711, puf-8, uba-1, lem-4, rpn-2, gld-1, ima-1, chk-2, spd-1, hop-1, nprl-3, him-6, clk-2, nhl-2, cpg-2, tbcd-1, hmp-2, egg-5, ptr-2, let-99, rcor-1, apc-17, htp-3, gpd-1,
atx-3, ect-2, mes-1, par-4, gld-4, chl-1, lin-5, mtm-9, orc-1, meg-2, lat-1, wee-1.3, par-3, usp28, prg-1, mex-1, gfat-2, daf-18, kin-4, zwl-1, sqv-5, npp-6, tdc-1, ubq-1, num-1,
unc-71, cye-1, npp-10, vab-1, klp-19, npp-14, glp-1

Set: microtubule polymerization or depolymerization (GO:0031109)
